# GLIS1 (GLIS family zinc finger 1)

Organism: Homo sapiens
Source: ChEA3 tissue library, endocrine glands
Content: genes co-expressed with the factor in samples of this tissue

Co-expressed genes (300):
ZKSCAN8P1, ZNF30, SBK3, RAD21L1, VTI1BP1, CATSPER3, MYH15, STYK1, ADA, AC002310.11, THPO, CTC-260E6.2, BFSP1, FLNC, C9orf43, LARP4P, TNNT1, DBX2, CYP3A7-CYP3A51P, CTD-2026G22.1, RP3-369A17.6, MMP27, RP5-874C20.8, RP11-296A16.1, HS3ST6,
YBX3, SH2D4B, WDR38, MYL2, TNNT3, SLN, MMP17, PMF1-BGLAP, MAP7D1, SPATA9, SLC5A11, TRDN, CANX, TSKS, ALKBH2, AURKC, C1orf87, TNNI2, C10orf90, ASIP, PROC, RP11-169K16.8, ARPC4-TTLL3, ALDH3A1, CFAP61,
RASL10A, SPMIP6, AMPD1, CES1P1, MSANTD3-TMEFF1, XPNPEP2, CRYZ, ZFP91-CNTF, HSPA4, GOLGA8K, GLI1, DHRS7C, OPN4, RP11-443P15.2, ASGR2, ART5, RGS7, CTD-2027I19.2, HNRNPDL, ZHX1-C8orf76, PES1, NT5C3AP1, CRHR2, ZBTB49, FUBP3,
TMEM151A, IL18RAP, THRAP3P1, ACTN2, SMTNL1, TAC1, RP11-578F21.6, DCAF6, CTNNAL1, LOC102724594, ASB14, CTD-2583A14.10, ANGPTL8, BAG3, TULP2, SLC26A9, TTC13, VIP, EGF, GAL3ST1, CSDE1, RPS16, JAKMIP1, CUTC, RP1-130H16.18,
TBX22, UNC45B, KCNE2, TAS2R14, SSRP1, THSD7B, TNNI1, ODAM, AIMP1, DTX2P1, CCDC47, SPEF1, FIP1L1, SEL1L2, CAVIN4, KRI1, TTLL10, AC002985.3, RBM34, UPF2, MTMR14, SH2D2A, CAP2, TRIM63, EIF1,
APOBEC3H, ANKDD1B, ZNF622, TMEM59, MYF6, RAP1A, PPP1R36, PEX14, MACROH2A1, EWSR1, ATP6V0C, TP53, VIT, DAZAP1, KEAP1, RRP36, RIBC1, NSMCE4A, DDX23, METTL4, RASGEF1C, RP11-548K23.11, MYOZ1, ERC2, NRG3,
CASC3, NPAS1, THRAP3, SPINK5, CACNG6, MAT2B, LARP7, USP39, IRX6, BATF2, GLRA4, SELENOV, SF3B2, EBF3, RPL28, MAGOH, SERPINF2, WEE2, PARD6A, GOLGA8VP, PRAP1, SGTA, MAST2, THOP1, PRMT1,
EFNA3, NRAP, DPF3, IL15RA, MIOS, EIF4G1, GOLGA5, COP1, NCAPH2, ANP32B, PRIMPOL, DNAJA2, ZNF597, ATP6V1E2, CHRDL1, VRK1, SAE1, SLC35D2, BBOX1, RAD23A, TMCO6, STX19, RCC1, FHL3, ENO3,
MBD2, SLC6A12, DSCAML1, KCNH8, ABLIM2, GORASP2, KRABD1, VASP, MTRR, CD1D, P2RX5, ELAVL4, DNAI1, PHOSPHO2, ZFP69, ECPAS, LIG1, AMD1P3, TDRD7, FANCE, ARPP21, PPP1R3F, SLFNL1, RBAK-RBAKDN, PPP1R8,
INCENP, AC008074.1, BAIAP2L2, NAP1L1, GDF10, SHD, CAST, SYS1-DBNDD2, HNRNPUL2-BSCL2, CEP85, XIRP2, SNAPC4, RAPGEFL1, INMT-MINDY4, FBXL5, PLOD1, BMX, ZNF572, GSTM1, SLC26A5, IDSP1, RTN2, KIAA1755, U2SURP, RP11-343C2.11,
PPAN, INTS10, PSRC1, KLHL17, ALKBH8, ZNF653, IPO5, LEP, LRRFIP2, LAYN, NUP88, TBCE, GLOD5, CNTN3, ZFP2, CCDC136, B4GALNT1, FHL1, TECTA, TRPM5, RBM11, CHRAC1, CHRND, TOR1AIP1, PKN3,
MARK4, LRRC45, NUP107, ZMAT2, REM1, CCDC192, ZNF143, CASQ1, PCDH19, TCFL5, HERC5, CCDC138, KCNQ4, USH1C, NSMCE1, NAE1, CTNNBL1, CES1, NAA50, TLE6, ZDHHC7, NSMAF, SPA17, BEND6, NRGN
